# PMC3425523 F4

Organism: Homo sapiens
Source: Enrichr library PFOCR Pathways 2023
Set type: genes read from a pathway figure of a published paper
Resource: https://pfocr.wikipathways.org/

Genes (11):
FH, FLCN, FLNB, FNIP1, FNIP2, HGF, MET, RHEB, TSC1, TSC2, VHL

Study: PMC3425523
